# T Follicular Regulatory Cell - Lymph Node

Organism: Homo sapiens
Source: Enrichr library HuBMAP ASCTplusB augmented 2022
Set type: marker genes of a cell type
Resource: https://hubmapconsortium.github.io/ccf-asct-reporter/

Genes (104):
BCL2A1, BIRC3, CCND2, CCR4, CD28, CD3D, CD3E, CD3G, CD4, CD40LG, CD5, CD52, CD69, CD74, CTLA4, CTSS, CXCR4, CXCR5, CYTIP, DUSP5, ELMO1, ETS1, EVI2A, FASLG, FGL2,
FOXP3, GMFG, GPR171, HCLS1, HLA-E, ICOS, IKZF1, IL10RA, IL16, IL2RA, IL2RB, IL2RG, IL6R, IL7R, IRAG2, IRF4, ITGA4, ITGAL, ITGB2, ITM2A, JAK3, LCP2, LTA, LTB, MAP4K1,
MFNG, NOD2, NR4A3, PATL2, PDCD1, PIK3CG, PIM2, PRKCB, PSTPIP1, PTPN7, PTPRC, PYHIN1, RASGRP2, RIPK3, RUNX3, S1PR1, SAMSN1, SH2D1A, SIRPG, SKAP1, SLA, SLAMF1, SNX20, STAT4, TAGAP,
THEMIS, TIAM1, TNFRSF1B, TNFRSF4, TNFSF14, TNFSF8, TRAF3IP3, TRAT1, TRAV12-1, TRAV12-2, TRAV12-3, TRAV13-1, TRAV13-2, TRAV17, TRAV21, TRAV29DV5, TRAV4, TRAV5, TRAV8-1, TRAV8-2, TRAV8-3, TRAV8-4, TRAV8-6, TRBC1, TRBV19,
TRBV20-1, TRBV7-2, UBASH3A, ZEB1
